female somatic sex determination (GO:0019101)
Mus musculus, miEAA, GO Annotations indirect mature

microRNAs (4):
mmu-miR-133b-3p, mmu-miR-465a-3p, mmu-miR-465b-3p, mmu-miR-465c-3p
